Organism: Homo sapiens
Source: Enrichr library Rare Diseases AutoRIF Gene Lists
Set type: genes associated with a disease
Resource: https://amp.pharm.mssm.edu/geneshot/

Genes (26):
LAMA5, SPTAN1, ERG, SMS, ITGA3, WT1, ACTN4, NPHS2, GDA, NPHS1, PALM, LAMB2, STXBP1, NPS, EGF, CTNS, COL4A6, EBP, PTH, ITGB1, CD2AP, PIP, TOR1A, LAMB1, COL4A5,
WDR73

Gene list: Nephrotic syndrome ocular anomalies
